Organism: Mus musculus
Source: miEAA, GO Annotations indirect mature

microRNAs (37):
mmu-miR-144-3p, mmu-miR-148a-3p, mmu-miR-152-3p, mmu-miR-17-5p, mmu-miR-18a-5p, mmu-miR-19a-3p, mmu-miR-19b-3p, mmu-miR-205-5p, mmu-miR-20a-5p, mmu-miR-214-3p, mmu-miR-216a-5p, mmu-miR-217-5p, mmu-miR-21a-5p, mmu-miR-23a-5p, mmu-miR-26a-5p, mmu-miR-26b-5p, mmu-miR-301a-3p, mmu-miR-335-3p, mmu-miR-344d-3p, mmu-miR-344e-3p, mmu-miR-3473a, mmu-miR-365-3p, mmu-miR-369-3p, mmu-miR-374b-5p, mmu-miR-410-3p,
mmu-miR-466f-5p, mmu-miR-466h-5p, mmu-miR-466j, mmu-miR-466m-5p, mmu-miR-466q, mmu-miR-486a-5p, mmu-miR-494-3p, mmu-miR-499-5p, mmu-miR-568, mmu-miR-669m-5p, mmu-miR-687, mmu-miR-696

microRNA set: negative regulation of ribosome biogenesis (GO:0090071)
